Organism: Homo sapiens
Source: DSigDB
Evidence: approved drug, PubChem bioassay activity

Targets (16):
- SLK (STE20 like kinase): Kd 3.3 uM; Kd 9.3 uM
- RIPK2 (receptor interacting serine/threonine kinase 2): Kd 3.6 uM
- ERBB2 (erb-b2 receptor tyrosine kinase 2): Kd 0.007 uM; IC50 0.009 uM; IC50 0.01 uM; IC50 0.0103 uM
- CYP3A4 (cytochrome P450 family 3 subfamily A member 4): Ki 1.7 uM
- ERBB4 (erb-b2 receptor tyrosine kinase 4): Kd 0.054 uM
- STK10 (serine/threonine kinase 10): Kd 2.6 uM; Kd 4.4 uM
- ERBB3 (erb-b2 receptor tyrosine kinase 3): Kd 5.5 uM
- MAP2K7 (mitogen-activated protein kinase kinase 7): Kd 4.4 uM
- NFE2L2 (NFE2 like bZIP transcription factor 2): Ratio Potency (uM) 4.216 uM
- EGFR (epidermal growth factor receptor): Kd 0.00092 uM; Kd 0.0012 uM; Kd 0.0021 uM; Kd 0.0022 uM
- MAP2K5 (mitogen-activated protein kinase kinase 5): Kd 1.1 uM
- PIK3C2G (phosphatidylinositol-4-phosphate 3-kinase catalytic subunit type 2 gamma): Kd 7.5 uM
- PI4KB (phosphatidylinositol 4-kinase beta): Kd 0.94 uM
- HSPB1 (heat shock protein family B (small) member 1): Ratio Potency (uM) 26.6011 uM
- YES1 (YES proto-oncogene 1, Src family tyrosine kinase): Potency 4.3432 uM
- PIK3C2B (phosphatidylinositol-4-phosphate 3-kinase catalytic subunit type 2 beta): Kd 0.67 uM

Compound: Lapatinib
